Organism: Homo sapiens
Source: GenCC gene-disease validity submissions

Genes (1):
- CASP10 (caspase 10): limited (autosomal dominant, ClinGen) PMID:9045686 PMID:10412980; limited (unknown, Labcorp Genetics (formerly Invitae)) PMID:10412980 PMID:16446975; strong (autosomal dominant, G2P) PMID:9028957 PMID:10412980

Disease: autoimmune lymphoproliferative syndrome type 2A
Identifier: MONDO:0011383
